Organism: Drosophila melanogaster
Source: FlyEnrichr library GO Biological Process GeneRIF Predicted zscore
Set type: genes predicted for the term from their co-expression with genes already linked to it

Genes (22):
- aop (anterior open)
- babo (baboon)
- Cap-D3 (Chromosome associated protein D3)
- DCP2 (Decapping protein 2)
- disp (dispatched)
- Fak (Focal adhesion kinase)
- fs(1)h (female sterile (1) homeotic)
- hep (hemipterous)
- InR (Insulin-like receptor)
- Kdm2 (Lysine demethylase 2)
- kibra (kibra)
- kuz (kuzbanian)
- l(2)gd1 (lethal (2) giant discs 1)
- mys (myospheroid)
- puc (puckered)
- RasGAP1 (Ras GTPase activating protein 1)
- sd (scalloped)
- Src42A (Src oncogene at 42A)
- tara (taranis)
- Vang (Van Gogh)
- Wnt5 (Wnt oncogene analog 5)
- wts (warts)

Set: negative regulation of cytoplasmic translation (GO:2000766)
